endosperm cellularization
Arabidopsis thaliana, Gene Ontology annotations

The separation of the multi-nucleate endosperm into individual cells. In many plant species, the endosperm that nurtures the embryo in the seed initially develops as a syncytium. This syncytial phase ends with simultaneous partitioning of the multi-nucleate cytoplasm into individual cells, a process referred to as cellularization.

Identifier: GO:0010342
Synonyms: cellularization of endosperm
Parent terms: is a cellularization
Aspect: biological process
Evidence codes: IMP mutant phenotype

Genes annotated directly (3):
- EDE1 (ENDOSPERM DEFECTIVE protein (DUF566)): acts upstream of or within, IMP PMID:19151224
- AT5G18700 (kinase family with ARM repeat domain-containing protein): acts upstream of or within, IMP PMID:12421698 | involved in, IMP PMID:23451828
- AT1G61000 (kinetochore protein): involved in, IMP PMID:33993566
